Organism: Mus musculus (genes given as human orthologs)
Source: Harmonizome dataset Allen Brain Atlas Adult Mouse Brain Tissue Gene Expression Profiles
Set type: tissue
Association: gene-tissue associations by differential expression of gene across tissues
Measurement: gene expression by in situ hybridization

High expression (507):
LXN, ITPR3, SLURP1, SLC35F2, PMP22, TAPT1, GEM, TNS1, SLC26A5, PACRG, HMBOX1, ANXA2, KCNJ14, SMCO1, IARS2, MFAP3L, CASP14, AHNAK2, LRRC14, SLC5A7, IP6K3, CAST, MRGPRF, UMODL1, ACAD11,
DYNLT3, NINJ1, SPRYD4, PRSS37, CD151, DMP1, FAM135B, TMEM62, TDRP, MRPL47, MCAM, EPRS1, MARCHF5, MRE11, DFFA, BBC3, CHP1, CD55, ISOC1, ANKRD6, SRP19, SHLD1, GPATCH11, KLHL12, HSPB8,
GPR107, APOBR, MSN, PRKAR2A, DDX52, BCL2L13, HPD, MECOM, EPHB2, ACTB, SNCG, GYG1, CYP7A1, CLINT1, ERAL1, LIG4, PTX4, BCKDK, SLC18A3, GML, TAS2R60, ANKS1A, PARP16, ACADM, CAPN2,
USP20, REEP1, HSPB1, ERCC5, SARM1, NKIRAS1, MRPL51, PRPH, CIAPIN1, FAM228B, LGI3, SLC30A9, GMPR, MICU3, TIGD4, ATIC, PCYOX1L, BABAM2, SIGMAR1, SLC38A4, KLRD1, ZNF296, ACTA1, OR8D4, HOXD9,
LAYN, TTBK2, TNNT2, ERICH6B, CDK10, RGS6, SLC9A7, P2RX6, PPP2R2B, SCPEP1, TMEM234, SPINK5, CS, SYT3, ABCC1, ANXA4, RIMKLA, RFK, TRMT1L, PNPO, PSMD13, NPEPL1, ACLY, UFC1, PYGB,
LRRC27, TBC1D19, DOCK11, CHD9, AMER1, E2F6, AXIN1, EIF3K, DPCD, SGCB, CORO1C, SELENOO, ANKLE1, EPB41L3, RTN2, CSNK1G2, ATP9B, GLRA4, PRRG1, CYB5R1, LMOD2, ASIC5, RPTN, ITGB1, TMTC1,
TLR8, ACAD9, DCUN1D4, KRT13, NDUFB10, LIMS1, BCAM, A4GALT, PAQR7, CSK, BICD2, UBE2V1, ANO10, CHODL, MSH2, ATP1B1, PWWP3B, LCP1, TBX20, SH2D3C, HTR3A, GLRX3, TNNI3K, ZNF654, KASH5,
PAQR8, VDAC3, MRPS33, NAP1L4, PNLIPRP1, ADAM19, STMN3, SMU1, BLMH, COPS5, SERPINA3, CDA, LAMTOR1, FUT1, SLC6A15, DECR1, VWA5A, APMAP, UBQLN1, TRIM42, COPG2, BCL6B, LRSAM1, TBX15, WDR5B,
AEN, COL14A1, NCKIPSD, MRPL43, PRXL2B, TRIM16, TRAPPC8, ATP6V1G1, PHF20, PAIP2B, DPYSL3, ARL6IP6, SLC25A39, POLR2B, CFL2, TTK, CNIH1, NAP1L2, AQP11, PPCS, SNRPB2, TTI2, EDA2R, KLHL20, CAT,
FKBP2, ZC3HC1, LDLR, CPTP, NEK9, GHSR, THEM4, SPDL1, YWHAH, SYNC, KARS1, SCAMP3, SMAD1, ANKRD35, NDUFAB1, HAL, PGS1, SKP1, MMP19, CPLX1, C2CD2, SLC15A5, SLITRK4, CCDC127, EXOG,
UTP6, TMEM87A, TBC1D9B, NUP54, LSM4, HGSNAT, CTRC, CPT1A, CRBN, TRMT13, FLOT2, ATP5MJ, NUDT17, CNNM2, BEAN1, TRIM72, GLYAT, TAGLN2, SLC7A14, COPB2, CAPN1, PGF, NIPA2, TMIGD1, FAIM2,
RORC, UAP1, FNDC10, ODR4, FABP5, SHISAL2B, PAPPA, DNAAF11, GJA3, VPS53, CALCB, LYNX1, PCYT1A, PARG, PEX16, PFN2, ACTR1A, TTLL12, TNNI2, ZNF605, POLRMT, OR4K1, LRP11, SLC10A4, AVL9,
TUBAL3, MPPE1, KCTD15, EIF3H, FIG4, FZD8, RAB2B, ATP5IF1, EPPK1, NIPA1, URB2, NPLOC4, RBM6, PTGES3, QDPR, RNF208, SIAE, NEFL, DIPK1A, MSANTD3, ABCA7, SLBP, SC5D, MYLK4, SLC9D1,
AGTPBP1, RARRES1, SCAPER, PCYT1B, MAPK8IP2, GPR82, HTRA1, STBD1, SLC38A12, CD302, GFUS, HLA-A, EIF1B, STK32A, SAP30L, FAM199X, CFAP221, ING1, SACM1L, GALNT12, TMEM147, OR13G1, UBLCP1, CCDC184, SYNRG,
PLD2, UTF1, DDB2, BSCL2, UBE2N, CNST, MMP13, CHRM2, HSPB6, CDK2AP1, SALL4, DMAP1, IL7, PDGFD, RET, SYT15, ZNF519, CHMP3, MRPL10, UNKL, NME2, ZBTB25, ENOX2, FANCA, GSDMD,
ENTPD3, SCAMP1, MAGEA11, MRPS22, GSR, TBC1D2B, ZFP37, INCA1, SRP54, FASTKD3, MS4A6A, LSM3, HMGXB3, CYCS, MPHOSPH8, TLN1, EMB, TM2D1, ARHGAP15, RAB13, TIRAP, SLC25A25, ENTPD6, RSPO2, CDC25C,
SIT1, PIGZ, SKAP1, S100A10, CPEB1, CD8B, LYSMD1, ADAMTS17, SMG9, SIAH3, PSMB7, COMMD9, OAS1, TMX3, CDC34, TMX2, EIF5B, ZZEF1, LGALS1, CLU, SERINC3, IRGM, MIEF1, SPR, NHERF2,
ANAPC2, MATN3, FAM89B, MORF4L1, NR2C2AP, GBX2, CEACAM19, MAP1LC3A, SLC9A8, SPSB2, WDFY2, UTS2B, HCAR1, ZNF169, PFDN2, ARHGEF11, UPK3BL1, DOCK8, NRAP, EDF1, DRC3, FSIP2, YRDC, ZNHIT1, NAA10,
STK31, EHHADH, FASTKD1, IRAK3, PLCE1, RAB3A, SLC35F3, SLAIN1, JAK1, RELB, DEGS1, GSTM3, RPL12, PFKFB4, UHMK1, PRR9, SLC35B3, TLCD3B, WNT2B, MPLKIP, QTRT2, ZBTB48, MAP1B, TAT, HCN1,
STAT2, TPD52L3, NXPE3, IRF9, ARHGAP35, CHRNA1, KAT5, KIF5A, ADAM23, COQ3, CDR2, APLP1, TCP11L1, G6PC2, HAO1, MT-ND3, DNAJB7, WDR7, RARS1, PRAF2, C10orf88, BCAS3, MARCHF1, TMEM242, UBR1,
ITPRID1, ASTE1, DIO1, RAPGEF6, ATOX1, UTP3, NDUFB7

Low expression (505):
SLC66A2, NXPH3, SEPTIN12, PLA2G3, HIC1, SPATA4, RASD2, FRMPD2, GPR20, NFIX, SAA2-SAA4, GRB7, CAMK2A, PCDHGA10, UCMA, KLF5, PLCG1, PNPLA1, ZC3H6, EGFR, SNX15, LAMC1, CALB1, SMAD2, KIF4A,
GPR132, IGFBP1, RIPOR2, CD68, SCP2D1, PNISR, FAM107A, EIF4EBP1, FBXO48, TNRC6B, LOXL2, PLK2, IFNA4, SEC61A1, PDE5A, EPOR, PIP5K1A, GRK3, HOXA6, MMP14, RNF114, C16orf96, SSTR1, DKK1, WNK2,
TRANK1, IGFBP5, PABPC4L, LRIT1, ETS2, POLR2D, ARGLU1, B3GALT2, SMC4, NEMP2, RS1, TUB, BRD9, CXCL14, MYO1B, HMGN1, VAX1, TTYH1, SLC35F4, KRT15, ACTRT3, ELK3, SLC22A6, SVBP, GRIK3,
TRPV4, INTS14, CD300LB, TSPAN14, GAL3ST3, BHLHE40, FAM180A, KLF4, UNK, PCDHGA7, BAHCC1, SERGEF, SPNS3, FOXJ2, CYSRT1, FAM20A, CA12, FOS, CD37, USP2, RPP25L, BCL2A1, DPY19L3, PRKCE, PPP1R16A,
SLC25A38, CDKN2A, SEMA4C, TMEM91, CCND2, KRT24, MPPED2, CYP46A1, SOX2, SLC13A5, OPCML, ARHGAP29, RINT1, XRCC4, EEF2KMT, ADAM29, CIMIP5, ANKS4B, DDX5, SOX14, CPXM2, HK3, H2BW2, PRRG3, NAA35,
SSPN, EFNA2, PPIC, CNFN, QRFPR, ACSS1, NUP107, PRSS45P, HOXA3, OR8I2, AKR1C4, C1QC, THBS4, CYP7B1, APH1B, SMC3, VEGFA, DSC3, KCNF1, SAFB, IFITM3, CYYR1, SLC35D4, FBXO4, PLK5,
CCNYL1, TMEM178A, PDXP, PCDHGA8, SDR16C5, LGR6, CSTF3, ARG2, FKBP10, LPCAT3, MANSC1, ZNF43, IL17RA, SLC11A1, PHC1, RLN1, CYP2C8, BARHL2, COBLL1, SPHKAP, VSIR, SPAG8, GSC2, SPHK2, ACAD10,
UGT2B7, MOV10, ZNF565, FCSK, ZFYVE21, FAP, SLC17A9, SUMO2, OR11L1, TWIST2, SBF2, FLI1, CDK19, DENND2B, DDR2, OPN3, AS3MT, KLK12, IGFBP4, RSBN1, SUCLG2, OXGR1, PPP2R2C, ZFP36L1, OR1Q1,
POP4, LPL, FHIP1B, WIPF2, TMEM164, COL1A1, NRXN1, HTR5A, PLCXD3, NDST1, GPR26, OTUD6A, NNAT, PRRC1, SPINT1, TIAM2, HIVEP2, SRSF2, SLC37A1, NRROS, MAP7D3, KCNK10, CTNNA2, C16orf90, NCF2,
LURAP1, CDK2, ID3, RORB, CD300LD, ARL4A, SLC6A17, RXRG, RIMS3, GDPD2, ZNF658, MGAT5B, ARX, CCT6B, VPS13B, PRR15L, SLC14A2, HACL2, PCDHGA5, SOX4, MAP3K21, UQCC4, MEIS3, ZNF292, DSCAML1,
NEK8, SYNPR, CDK5R1, GRIK1, PLEKHG6, ANO1, EBF1, HPDL, BICDL2, IYD, MSR1, SPTBN1, ABRAXAS1, TNFAIP2, LONRF3, PTPN2, SLC16A11, PTHLH, ARHGEF39, OR56A3, CCAR1, TPD52, SLC6A1, RAB28, KIF24,
TRAM1L1, LZIC, RFX4, QPCTL, CCNT1, SFXN3, CSF2RA, RXFP3, CDKL5, NCOR1, POLR2K, SLC22A25, KYNU, MTARC2, SNAI2, PLA2G2F, LCA5, FADS2, BTG2, TPRKB, PSD2, PPP3CB, ANKRA2, ESAM, TKTL1,
RNASE13, POLR3H, OTUB2, CYBA, PPP1R10, PISD, COCH, LRWD1, EPS8L2, EDNRA, ZNF280B, FBXL14, GLCE, C3AR1, COL18A1, ALX3, HES5, KDM3A, ATF5, LOC102288414, BMP2K, RAB33A, PRSS57, KANK3, PCDH18,
PHC3, CHD1, DTX3, RAPGEFL1, ZER1, AMMECR1L, MMP25, SLC16A13, BMP2, C7, GPR146, TBCK, LGALSL, CDH11, SLC46A3, CCN1, PTK2, PDX1, ITM2C, FBXL3, VOPP1, ANPEP, NCKAP5, TGS1, ARNT,
CNOT3, IFT38, MARVELD1, ST8SIA2, NECAP2, CISH, PNLIPRP2, SAP18, DSG1, CCNG1, TCEANC, JPH2, SCN3A, NFKBIL1, LUC7L3, MOXD1, GKN1, DCLRE1A, TRAM1, EGR1, BCLAF1, MPP3, ZP1, HOXC9, CATSPERD,
SLC1A3, RTN4R, LCN10, PIGN, GATC, EFNB1, PDIA5, P2RX7, TCF4, SMARCD1, TMEM119, FER1L5, LRRC38, NEURL3, NPFF, ZNF551, CCL24, SLC6A20, ALDOB, STUM, SYNE2, CAPN6, PRX, CATSPERG, WIPI2,
ZNF865, ZNF664, KCNJ9, ADGRG6, PITX2, TMEM95, CLEC11A, RB1, ZIC1, PRDM1, AQP2, PCP4, TSPAN15, TAF6, GLDC, CYP21A2, MPP2, SELPLG, HOXA9, SAXO2, NKTR, KLHL3, SLC17A4, LSR, UGT1A4,
ST14, CD200R1L, ZPBP, NPY, GCM2, PUM2, AFAP1L1, SERPINB12, NMU, PRKD1, DNTT, LSM6, SOX8, CD300A, RTL6, DNMT3L, WLS, C1orf185, EMC2, CRTC3, WWC1, SYBU, ATF7, WDR33, ERO1B,
ACOT2, CPSF7, FGF8, DCAF12L2, BDH2, IL13RA2, DOCK2, VCAM1, SLMAP, AUTS2, LAG3, CDH15, SEPHS2, SLCO2A1, HNRNPC, CHP2, CGA, APOLD1, FZD7, CEBPA, ESM1, PCDHA1, SPG21, GPR153, CELF2,
WNT2, HIF3A, SPAG5, SEC63, IGSF8, PROS1, KLK10, NHEJ1, MBD4, GRIA2, MYOCD, NYX, RMDN1, TEX13A, MARCKSL1, SHISA7, KRABD3, ENOPH1, HLF, MAN2C1, ACVR2A, KRT79, RBFOX1, ITGB8, PDCD1LG2,
NCKAP1L, ZDHHC23, PCDHGA12, SIX5, FXYD5

Gene set: r6 part of ventral parvicellular reticular formation
